Organism: Mus musculus
Source: TransmiR v3, ChIP-seq

Level 1: binding at a predicted promoter (8):
mmu-mir-212, mmu-mir-29b-2, mmu-mir-132, mmu-mir-29c, mmu-mir-326, mmu-mir-101c, mmu-mir-6407, mmu-mir-12201

Level 2: binding at a promoter supported by high-throughput data (1):
- mmu-mir-6899

Transcription factor: Foxc1 (forkhead box C1)
